Organism: Arabidopsis thaliana
Source: Gene Ontology annotations
Aspect: cellular component
Evidence codes: IBA biological aspect of ancestor

Genes annotated directly: part of, IBA (9):
- AT2G35795 (Chaperone DnaJ-domain superfamily protein)
- AT3G09700 (Chaperone DnaJ-domain superfamily protein)
- AT5G03030 (Chaperone DnaJ-domain superfamily protein)
- AR192 (Co-chaperone GrpE family protein)
- TIM44-2 (translocase inner membrane subunit 44-2)
- AT5G61880 (Protein Transporter, Pam16)
- TIM44-1 (translocase inner membrane subunit 44-1)
- MGE1 (Co-chaperone GrpE family protein)
- TXR1 (Protein Transporter, Pam16)

GO term: PAM complex, Tim23 associated import motor
Protein complex located on the matrix side of the mitochondrial inner membrane and associated with the TIM23 mitochondrial import inner membrane translocase complex (GO:0005744); ATPase motor activity to drive import of proteins into the mitochondrial matrix.
Identifier: GO:0001405
Synonyms: mitochondrial import motor; PAM complex; pre-sequence translocase-associated import motor; presequence translocase-associated import motor
Parent terms: is a inner mitochondrial membrane protein complex; part of TIM23 mitochondrial import inner membrane translocase complex; part of mitochondrial matrix
